Organism: Homo sapiens
Source: DISEASES (Jensen lab), knowledge channel; confidence from 1 to 5

Genes annotated directly: confidence 5, MedlinePlus (17):
COMT, OLIG2, DGCR8, DGCR2, MIR137, ABCB7, AKT1, RTN4R, SYN2, YWHAE, ABCA13, NRXN1, DRD2, NOS1AP, C4A, ZDHHC8, TOP3B

Term: ICD10:F20
